GO term: tRNA(Ser) (uridine(44)-2'-O-ribose)-methyltransferase activity
Species: Danio rerio
Database: Gene Ontology annotations
Description: Catalysis of the reaction: Catalysis of the reaction: S-adenosyl-L-methionine + uridine44 in tRNASer = 2'-O-methyluridine44 in tRNASer + H+ + S-adenosyl-L-homocysteine.
Identifier: GO:0141101
Synonyms: tRNA(Ser) (uracil(44)-2'-O-)-methyltransferase activity; tRNA(Ser) (uridine(44)-2'-O-)-methyltransferase activity
Parent terms: is a tRNA (uridine) methyltransferase activity
Aspect: molecular function
Evidence codes: IEA electronic annotation

Genes annotated directly (1):
- trmt44 (tRNA methyltransferase 44 homolog): enables, IEA
